Organism: Homo sapiens
Source: Harmonizome dataset DepMap CRISPR Gene Dependency
Set type: cell line
Association: gene-cell line associations by sensitivity of cell line to gene knockdown
Measurement: relative cell proliferation

Genes (400):
RASSF8, ELOA2, EIF2D, USP25, PCDHGB4, ELMO3, FZD5, SPAG7, TMUB2, KLHL14, IRAG2, SSPN, DNAI7, COQ6, CYLD, SPINK7, FKBP10, FIG4, SNX19, HEXIM2, SPATA31A3, VAC14, SRC, CFAP97D1, MECOM,
DUSP6, ACY1, COQ8B, TECPR2, SLC35F1, KRT24, PNMA8A, SYNRG, RNF214, GCKR, TDRD9, TRAF3, AOC3, ABCD4, JUP, CDC42EP1, PRDM9, DOCK5, UBE2R2, SLC13A3, TOPAZ1, AGBL2, SEPTIN6, HAS1, ITGA3,
TDRD1, SEMG2, KLF10, STK32A, NEK6, GRAMD4, CTHRC1, MFSD6L, BHLHE41, FAM124B, PCDHB3, DNASE1L2, UBALD1, N4BP1, PPM1A, CD151, WFIKKN2, SOX5, CABP2, CFAP100, TCL1B, OR10J5, SLC12A7, KRTAP4-8, FAIM2,
TRIML1, GDPD1, MAK, SIDT2, DHX34, RAPGEFL1, SORCS3, HPX, BCAT1, FKBP15, TDG, CHMP1A, SCAPER, MESD, SPINK14, KCNK13, OR2T4, WNK4, ARMC9, PGLYRP3, OR4F15, KRT6A, VWF, MIEN1, KRT10,
CAPRIN1, IL12RB1, B4GALT6, LRP5, PGP, NPPA, MOXD1, ATP13A4, CHEK2, RDH10, LRRC3C, PKD2L2, KLHL3, KIF26A, ABCD1, PDZD2, TRIT1, MOBP, VPS4B, HAP1, SCP2, PTPN1, G6PC3, NLRP9, GPR142,
ASNS, C6orf47, KRCC1, OR4D9, OXNAD1, STUB1, RUNDC3A, KAT6A, ZSWIM2, C7orf33, SPMAP1, SLC22A25, ENOX1, ZNF202, KRT28, CYTH2, PCDHGA2, USP15, KRT25, ZNF200, CASKIN1, PCDHGC4, SLC25A42, MYO3B, TCF7L2,
SARDH, VEZF1, HNF1B, C5AR1, CDH4, EFNA5, RAPGEF2, TP53BP2, CNTNAP3B, LIPE, POGK, CTBP2, NET1, VTA1, KAZN, TMEM123, YPEL2, DUSP3, FEM1C, HIPK4, ATP11B, PRKCI, ZFP69, PIP4K2B, PEX3,
OPALIN, ATP1A3, VPS13A, METTL8, GRIK4, ITGA5, OR4C3, VNN1, ITGB1, ADGRG2, ZNF225, KLHDC4, GABBR1, KCNJ13, KCNH4, IRF2BP2, PKD2L1, TEAD2, MAPKBP1, DYNC2I1, MEX3A, KRT26, NXPH3, ZNF16, SDR9C7,
FPR2, MPEG1, IQCC, ERBB4, TJP1, SLC5A9, RBM15, CIMAP1C, IFNL3, MKS1, CYP4F22, RGS13, DAP, PLEKHA8, NGLY1, OR6K3, TAAR6, PIAS1, OSBPL2, COX19, APBB3, GTF3C6, C1QL2, CTNND1, WFDC9,
ERBB2, TEK, PTPRE, MOV10L1, DMC1, EPC1, CYFIP1, EIF2AK4, DNAJC16, NCR3, OR14A16, CRX, AKNA, OR1A1, OR4B1, GSDMB, SOAT2, LMNTD1, UBE2K, KRTAP4-3, LARP4B, RBM12B, MACO1, IQCF5, MDGA2,
MRC2, LCN6, GALNTL6, MIMS1, P3H4, SLC15A2, PPP4R1, COL4A2, AARSD1, PGAP3, SH3BP1, TEAD3, PRAMEF11, MMRN2, KIF2A, SSX3, COA4, SPG21, SACK1H, ADSS1, ABCC11, CASKIN2, NT5C3A, ALDH6A1, LASP1,
PARD6B, FASN, HIGD1B, HSPB9, CDKN2AIP, WDR93, SLC6A15, TEAD1, SLC5A12, DNAAF19, BEND5, PLEKHA3, PEX5, DNAJC22, NPEPPS, SDHA, WDR59, RNF2, MEIOC, NMNAT2, EPX, CGRRF1, SUFU, BAG3, GLYAT,
CYP4F11, PPP1R1B, ZDHHC12, TUBA3E, CDC34, HSPA12A, ACACA, CCDC38, FLII, LCMT1, RPRD2, CAB39, ZNF180, FBXW8, RAPH1, AASDHPPT, GOLGA5, OR52A1, FLYWCH1, TCERG1L, PRR11, DPEP3, UNC5C, TMEM52B, ZNF777,
KRT19, CDKL3, GNAI2, STK40, H4C6, DEF8, MRAS, IMPACT, RND2, DNAH2, NMRAL1, KYAT3, TBKBP1, HSD17B4, TG, ZDHHC19, ZNF410, SYNGAP1, TRAF2, SH2D1A, SOX9, SYNJ2BP, ACAP2, DSG3, MBTD1,
STXBP6, LCE1D, NAA35, COQ7, SULF1, VPS4A, IGF2BP3, CLDN16, PLEKHS1, KIF12, CELF1, COA6, LRRC37A3, CTSZ, TM2D3, TNFRSF9, SPEM1, TM2D2, OR52L1, FSHR, RAP1A, PARP1, MAGEB4, SEC22C, CALHM2,
GPR179, HSBP1, SLC37A1, VPS36, DLG5, AKAP8L, PROKR1, ZNF142, TIGD7, ZBTB3, RELL2, GLB1L3, PCDHGB2, MLX, OR6C3, PLCXD2, HSD17B14, MDH1, TEX2, IPO5, ADAM11, ALDH18A1, CIMIP7, CTNNA1, MIOS

Gene set: CFPAC1
Pancreatic Adenocarcinoma cell line (Cancer Dependency Map)
Link: https://depmap.org/portal/cell_line/ACH-000138
